# PD229543

Organism: Homo sapiens
Source: Probes & Drugs

Targets (4):
- MAPT (microtubule associated protein tau): biochemical pActivity 5.5
- HPGD (15-hydroxyprostaglandin dehydrogenase): biochemical pActivity 4.6
- KMT2A (lysine methyltransferase 2A): biochemical pActivity 4.5
- RORC (RAR related orphan receptor C): biochemical pActivity 5.4
